# acetylcholine receptor signaling pathway

Organism: Homo sapiens
Source: Gene Ontology annotations
Aspect: biological process
Evidence codes: IBA biological aspect of ancestor; IDA direct assay; IEA electronic annotation; ISS sequence or structural similarity; NAS non-traceable author statement

The series of molecular signals generated as a consequence of an acetylcholine receptor binding to one of its physiological ligands.

Genes annotated directly (18):
- CHRM3 (cholinergic receptor muscarinic 3): involved in, IDA (occurs in colon epithelial cell; occurs in crypt of Lieberkuhn of colon) PMID:17478539; IEA
- CHRNA1 (cholinergic receptor nicotinic alpha 1 subunit): involved in, NAS PMID:21480901; IBA
- CHRNA10 (cholinergic receptor nicotinic alpha 10 subunit): involved in, IDA PMID:11752216; IEA
- CHRNA2 (cholinergic receptor nicotinic alpha 2 subunit): involved in, IDA PMID:24467848; IBA; IEA
- CHRNA3 (cholinergic receptor nicotinic alpha 3 subunit): involved in, IDA PMID:11118490; IDA PMID:20881005; IDA PMID:21659607; ISS (occurs in hippocampal neuron); 2 more
- CHRNA4 (cholinergic receptor nicotinic alpha 4 subunit): involved in, IDA PMID:17132685; IDA (part of behavioral response to nicotine) PMID:20881005; IDA PMID:27698419; IDA PMID:29720657; 3 more
- CHRNA5 (cholinergic receptor nicotinic alpha 5 subunit): involved in, IDA PMID:20881005; IDA (part of behavioral response to nicotine) PMID:20881005; IBA; IEA
- CHRNA6 (cholinergic receptor nicotinic alpha 6 subunit): involved in, IDA PMID:16835356; IBA; IEA
- CHRNA7 (cholinergic receptor nicotinic alpha 7 subunit): involved in, IDA PMID:33735609; IDA (part of synaptic transmission, cholinergic) PMID:38161283; ISS (occurs in hippocampal neuron); IEA
- CHRNA9 (cholinergic receptor nicotinic alpha 9 subunit): involved in, IDA PMID:11752216; IEA
- CHRNB1 (cholinergic receptor nicotinic beta 1 subunit): involved in, NAS PMID:21480901; IBA
- CHRNB2 (cholinergic receptor nicotinic beta 2 subunit): involved in, IDA PMID:16835356; IDA PMID:17132685; IDA PMID:20881005; IDA (part of behavioral response to nicotine) PMID:20881005; 8 more
- CHRNB3 (cholinergic receptor nicotinic beta 3 subunit): involved in, IDA PMID:11118490; IDA PMID:16835356; IBA; IEA
- CHRNB4 (cholinergic receptor nicotinic beta 4 subunit): involved in, IDA PMID:11118490; IDA PMID:16835356; IDA PMID:20881005; IDA PMID:21659607; 2 more
- CHRND (cholinergic receptor nicotinic delta subunit): involved in, NAS PMID:21480901; IBA
- CHRNE (cholinergic receptor nicotinic epsilon subunit): involved in, NAS PMID:21480901; IBA
- CHRNG (cholinergic receptor nicotinic gamma subunit): involved in, NAS PMID:21480901; IBA
- SLURP2 (secreted LY6/PLAUR domain containing 2): involved in, IDA PMID:27485575; IBA

Genes annotated directly: involved in, IBA (8):
LY6E, LY6G6D, LY6G6E, LY6H, LY6S, LYNX1, LYPD1, PSCA

Genes annotated directly: involved in, IEA (4):
CHRM1, CHRM2, CHRM4, CHRM5

Complexes and other annotated entities (2):
- Muscle-type nicotinic acetylcholine receptor complex, alpha1-beta1-delta-epsilon: involved in, NAS PMID:21480901
- Muscle-type nicotinic acetylcholine receptor complex, alpha1-beta1-delta-gamma: involved in, NAS PMID:21480901

Further genes annotated to more specific terms (15):
GRK2, GNB1, RGS8, AGRN, GNAQ, RGS10, PLCB1, CDK5R1, HRH4, GNA15, GNA11, ITPR1, HRH3, OPRM1, PRKCB

Identifier: GO:0095500
Synonyms: acetylcholine receptor signalling pathway
Parent terms: is a postsynaptic signal transduction; part of cellular response to acetylcholine
Child terms with annotated genes: G protein-coupled acetylcholine receptor signaling pathway (20)
